Set: PMC10866157__F6
Species: Homo sapiens
Database: Harmonizome dataset PFOCR Pathway Figure Associations 2024
Description: Schematic diagram depicting the mechanisms of 5-aza-dC treatment in inhibiting choroidal neovascularization in a laser-induced mouse model (Pathway Figure Optical Character Recognition, )
Study: PMC10866157
Link: https://pfocr.wikipathways.org/figures/PMC10866157__F6.html
Set type: pathway
Association: protein-pathway associations extracted from figures in published literature
Measurement: association by literature curation

Genes (8):
APC AXIN1 AXIN2 CCND1 LEF1 LRP5 LRP6 NOTUM
